AZAURIDINE
Homo sapiens, Probes & Drugs

Targets (6):
- LMNA (lamin A/C): biochemical pActivity 6.65
- JAK2 (Janus kinase 2): cellular pActivity 5.17
- PYRF: biochemical pActivity 4.96
- TP53 (tumor protein p53): biochemical pActivity 4.9
- URA3: biochemical pActivity 7.19
- SMN1 (survival of motor neuron 1, telomeric): biochemical pActivity 5.7
